# ZNF479 (zinc finger protein 479)

Organism: Homo sapiens
Source: ChEA3 tissue library, innate immunity
Content: genes co-expressed with the factor in samples of this tissue

Co-expressed genes (300):
OR2L8, IGHVIII-13-1, LCE6A, RP11-305F5.2, WFDC6, SPATA31D5P, OR4N5, GSTA11P, OR8B4, PRSS45P, SPATA31D2P, RP11-33E15.1, MTCYBP1, KRT127P, RCC2P5, OR7E85P, MTCO1P48, OR1D2, RP11-15J23.1, RP11-690C23.3, RNF138P2, MTND4P1, RP11-154D9.1, AC092601.1, OR6C64P,
PEX12P1, LRRC52, RPL5P21, AC004911.2, MTCO2P8, RP11-155N3.4, MTND5P3, SMR3A, CYP2A13, ACTG1P13, OR2M2, PRELID1P2, KRTAP11-1, OR51C4P, OR2G6, AC144838.2, RPL31P60, OR13D2P, MTND1P27, AC018880.1, RP11-434C1.5, PPP1R10P1, AC073072.6, BRWD1P2, MTND4P27,
KRTAP10-3, RP11-393N4.1, TAS2R16, OR5AZ1P, RP11-24P24.1, RP11-464I4.1, OR7E163P, CH17-248H7.3, AC097499.2, DEFB110, OR51J1, OR2T27, KRTAP10-2, E2F4P1, RP11-336N8.2, MTCYBP15, MTCO1P8, AC018717.2, WIZP1, NPAP1P6, OR51H2P, POM121L2, MTCO2P25, MTND4P22, MTND6P2,
RP13-278H16.2, RP5-905H7.7, AC010967.1, DEFB121, OR51A2, YRDCP3, OR8B1P, RP11-136I13.2, TRAV9-1, USP17L6P, MTCO1P45, OR10J7P, RP11-326I11.1, DGAT2L6, ENPP7P3, RP11-288D15.1, HSPE1P14, MTCO2P6, FAUP2, MTCYBP29, MTCO3P38, MTND4P33, CDK2AP2P2, RP13-526J3.1, HDGFL1,
RP11-736K12.1, OR51A4, RP11-1003J3.1, RP11-89A16.1, RP11-983C2.1, MTCO3P10, AC009310.1, OR2AP1, RP11-382F24.1, MTND4P29, AP000435.3, GARIN6, RP11-2G17.1, CTD-2613O8.1, PCNPP2, CYP2A6, RP11-380D15.2, MTCYBP16, MTCYBP5, DEFB106B, OR10D5P, CYP4F24P, AC005794.1, NXPE4, AC007274.2,
OR52Z1, OR10A4, ZNF734P, MTATP6P4, NKX6-3, MTCYBP24, OR52H1, MTATP6P14, DEFB128, RP11-140I16.2, RP11-5P18.11, SLC6A5, ALG3P1, MTND5P27, TRIM64FP, OR2M4, MTCO2P7, OR52J3, VN1R68P, AC016991.1, RP11-74D3.2, AADACL4, OR52E5, CEACAMP9, OR9L1P,
PHB1P17, OPN5, CTD-2089O24.2, PRR30, LELP1, RP11-454K7.2, MTND5P24, OR10W1, AC073464.6, CUX2P1, RP4-666O22.3, FAM197Y4, CABS1, C4orf51, KB-1433G4.1, GABRB2, OR6N1, OR7E5P, NOTCH2P1, RP11-375A20.1, RP11-200A13.1, DDX6P1, RP11-281H11.2, RP11-12D5.4, RP11-338I24.1,
OR2G1P, RP11-696F10.1, OR9G2P, RP5-926E3.1, AC004866.3, RCBTB2P1, RP11-629O19.1, AC010154.2, MYCLP1, CRYGN, MRPL2P1, OR6C5P, RP11-226P1.1, CSN2, RP11-341A22.1, OR11H3P, MTCO3P9, WASF1P1, KLK5, OR3A4P, AMTN, OR51P1P, TMCO5A, MTND2P18, TENT5D,
MTND4P8, RP11-812E19.13, GMNC, CCER1, RPL18AP2, MTCYBP7, KLK8, RP11-157F24.1, HNRNPDLP2, TSPY10, HNRNPA1P31, GABRP, OR7E31P, AC007875.2, AC011998.4, RP11-960H2.2, CACNA1S, SLCO6A1, RP11-282M16.1, RP11-144G6.13, RP11-790I12.3, USH1C, RPS15AP34, MTCO1P47, USP9YP12,
IGKV3OR22-2, AC009947.2, RP1-43O17.1, CYP4A26P, UGT1A5, OR5BH1P, RP11-956A19.1, RP11-113C12.4, OR51F4P, MTND5P6, RP1-92C4.1, LSM1P2, TUBAP1, ZNF519P3, NENFP3, OR8A1, C8A, RP11-395C17.1, RP11-713H12.2, CIR1P1, RP11-810K23.10, RP11-656A10.1, OR5B15P, MTCO3P31, ZNF804B,
OR11H2, IQCF6, RP11-147B8.4, BCL9P1, AC093166.3, AC092570.4, DUX4L52, MTND5P30, MUC13, CST2P1, GS1-590J6.2, MTND5P13, OR10H4, WFDC9, OR2F1, MUC16, OR2AT4, KRTAP10-12, USP17L16P, MTCO2P18, MTND5P17, MTND4P21, KRTAP2-4, RP5-824H1.1, GSTA5,
RPS4XP18, RP11-104D21.2, RP11-296C13.1, HTR1A, KRT9, OR9Q2, ADGRG4, RP11-294C11.7, BPIFB3, MTND6P1, SCGB3A2, AC009237.6, HTR1B, RAB28P4, CSN3, AC007322.1, RP11-25L5.2, LL22NC03-102D1.16, RP11-463J7.1, CDY12P, CDY13P, CSTP2, MTND3P3, FECHP1, SPAG11A
